Organism: Rattus norvegicus
Source: Alliance of Genome Resources disease annotations
Evidence codes: IEA electronic annotation

Associated genes (2):
- Mfn1 (mitofusin 1): implicated via orthology, IEA based on FZO1 (Sce), Marf (Dme)
- Mfn2 (mitofusin 2): implicated via orthology, IEA based on FZO1 (Sce), MFN2 (Hsa), Marf (Dme), Mfn2 (Mmu)

Disease: Charcot-Marie-Tooth disease type 2A2A
A Charcot-Marie-Tooth disease type 2 that has material basis in heterozygous mutation in the MFN2 gene on chromosome 1p36.22.
Identifier: DOID:0110155
Synonyms: autosomal dominant axonal Charcot-Marie-Tooth disease type 2A2; autosomal dominant axonal Charcot-Marie-Tooth disease, type 2A2A; CMT2A2A
Parent terms: is a autosomal dominant disease; is a Charcot-Marie-Tooth Disease Type 2A2
